Organism: Homo sapiens
Source: TargetScanHuman 8.0
Method: default predictions from seed matches in 3' UTRs; a lower score predicts stronger repression

Cumulative weighted context++ score -0.4 or lower (35):
MORC1, SEMA4C, URB1-DT, GNG3, TFCP2, RAB9A, DRAM1, BPTF, IER3IP1, MPZL1, PPP2R2A, CCDC180, RIMKLB, SGIP1, ABCC12, GDI2, MIEN1, TM9SF3, UBE2R2, SH2B1, LUZP6, PCBD2, COPS4, FAT3, RAP2C,
CBX4, MEI4, KATNAL2, MTPN, MEX3C, SS18L2, C6orf62, ZNF32, RABGGTA, C1QTNF7

Score from -0.4 to -0.2 (71):
LRIG3, CPEB2, ETF1, PPP1R18, ZRSR2P1, UQCC1, XPO7, GRIK1-AS2, STRN3, FHDC1, TMPRSS11F, RABGAP1L, GNAS, TSPAN33, EXTL3, STIM2, ENAH, KTI12, NR2F2, RPUSD4, MON2, NUBPL, FAM120A, OCIAD1, LCOR,
CAND1, MIX23, CDH7, SLC7A3, ARHGEF4, CCDC186, STT3B, ZNF24, AP3M1, ZBTB5, PBX3, MIDN, MOSPD1, ZDHHC6, WASF3, SEPTIN4, MAP2K4, ESRRG, CNDP1, PSME4, NCOA2, WNT2, CNOT7, KCNJ13, EXOSC2,
CD3G, COL6A6, SUDS3, BTLA, TRIM52, PWWP2A, HSD17B10, MTMR4, GTF2I, GALNTL6, TMEM38B, P2RY2, CCDC171, AKIRIN1, OIP5, DIO2, POMGNT1, HOXC10, VMAC, CDV3, ALS2

Score weaker than -0.2, or not scored (249):
PAQR3, LIFR, GDF6, PRICKLE1, TOR1AIP2, NPFFR1, ZNF462, ELF3, PRDM6, PIP5KL1, PLXNB1, GRID1, PDK3, SRSF9, C5orf24, SHISA9, TPRG1, CPD, CACNA2D2, PEG10, LRATD2, KCTD16, SV2B, ZNF827, GLIPR2,
L3MBTL1, TFAM, METTL1, OTUD3, PLCXD3, RGS7BP, PTPN3, FHL5, ARID5B, FOXN2, RNF214, MID2, ZNF710, ZCCHC14, BMPR1A, TMEM196, PHEX, ERI2, YARS2, PCDH1, TSC22D2, RPGRIP1L, STMP1, GPC6, C18orf32,
PFAS, XIAP, MAPK1, TSPAN3, DCP2, MINDY2, MATN1, DMXL1, KMT5A, MRPS14, NHSL3, SYDE1, RDX, HAL, ENTPD1, MOB1B, TLL1, CYP3A5, TNPO1, MGRN1, SUGT1, RGS4, HYPK, TAL1, CASP8,
PHKA1, NABP1, ZNF638, SLC7A14, BZW1, UBTD2, RABL3, DIS3, ANKAR, HHIP, PAOX, HSPA13, SOCS7, IRAG1, ARHGEF15, CD163, PATL1, TWNK, MINK1, ROCK1, MSL2, LMO4, VCAN, OXLD1, ELFN2,
PURB, ADAM23, HOXD11, ZBTB20, MLLT11, NOTCH3, EPG5, RNF121, HIPK2, KCNK10, USP4, SMG1, NPAS3, GATC, B4GALT2, ATXN1L, FZD4, PAX6, CLPP, TANC2, TNPO2, NANOS1, CALCOCO2, ZNF471, NRK,
CMTR1, VCP, MYPN, LIN7A, TMEM9, AZIN1, CREBZF, AGO1, GDPD5, EFHC1, MAT2B, AC006486.1, CDK12, CNIH4, RAD23B, FAF1, PAX5, PARVA, TET3, DNMT3A, SAR1B, DOCK11, COG5, E2F1, PSD3,
ZNF618, DCAF7, BNC2, CCER1, AL021546.6, FRK, NYNRIN, TRPC4AP, NFIB, ZBTB6, UBE2N, ZC3H10, CYB5R5, BCL9L, ACAP2, CREG2, PLD5, RRP15, NR4A3, BMPR2, TNRC18, AGAP2, FRAT1, EIF3A, GCC1,
DOCK5, PPARGC1B, ANKRD11, SP2, PCTP, ALPK3, MYNN, RBMS2, TBCEL, RPRD1A, GANAB, PPARGC1A, ZKSCAN4, DGKI, PHF20, HOOK3, ANKRD63, GINS1, MGAT5, SUV39H1, PBX1, RLIM, RIMKLA, NAALADL2, RYBP,
STRIP2, GPR26, PPTC7, EXPH5, CBL, TP53RK, USP37, GRK3, OSBPL3, WDR43, HS3ST1, SP8, SEPTIN7, ZFYVE28, FAM229B, ARL5B, MTDH, MCM5, NF2, AAK1, CPEB4, ADAT2, SNCB, PLEKHO1, ENTPD7,
ZNF451, TCEANC2, PGBD5, LRRC55, CALCR, NARF, CCPG1, ABHD14B, DLG3, PRDM16, ZBTB21, ADCYAP1R1, SRSF1, SORCS1, NOVA2, RET, ACSF2, KDM3A, PRPF4, INO80, ETV5, SLC2A8, PHF21A, TRIM27

microRNA family: miR-136-5p (seed CUCCAUU)
Members: hsa-miR-136-5p ACUCCAUUUGUUUUGAUGAUGGA
